Organism: Mus musculus
Source: Mouse Genome Informatics, Mammalian Phenotype annotations of single-gene genotypes

Genes whose perturbation gives this phenotype (3):
- Sec23a (SEC23 homolog A, COPII coat complex component): Sec23a<Gt(RRE297)Byg>/Sec23a<Gt(RRE297)Byg> PMID:26494538
- Tgif1 (TGFB-induced factor homeobox 1): Tgif1<tm1Ychn>/Tgif1<+> PMID:17082251
- Vcl (vinculin): Vcl<tm1Eda>/Vcl<tm1Eda> PMID:9486805

Further genes annotated to more specific terms (6):
- Eml1 (echinoderm microtubule associated protein like 1)
- Id4 (inhibitor of DNA binding 4)
- Kptn (kaptin)
- Sspo (SCO-spondin)
- Tdo2 (tryptophan 2,3-dioxygenase)
- Trim67 (tripartite motif-containing 67)

Phenotype: small brain ventricles
decreased size of one or more of the four communicating cavities within the brain that are continuous with the central canal of the spinal cord
Identifier: MP:0013227
Synonyms: decreased brain ventricle size; decreased cerebral ventricle size; reduced brain ventricle size; reduced cerebral ventricle size; small cerebral ventricles
Parent terms: is a abnormal brain ventricle size
Child terms with annotated genes: small lateral ventricles (6); small third ventricle (1)
